Organism: Homo sapiens
Source: Gene Ontology annotations
Aspect: molecular function
Evidence codes: IDA direct assay

Genes annotated directly (1):
- SLC11A2 (solute carrier family 11 member 2): enables, IDA PMID:17109629

GO term: vanadium ion transmembrane transporter activity
Enables the transfer of vanadium (V) ions from one side of a membrane to the other.
Identifier: GO:0015100
Parent terms: is a transition metal ion transmembrane transporter activity
